# negative regulation of ERAD pathway

Organism: Schizosaccharomyces pombe
Source: Gene Ontology annotations
Aspect: biological process
Evidence codes: IBA biological aspect of ancestor

Any process that stops, prevents or reduces the frequency, rate or extent of ERAD pathway.

Genes annotated directly (2):
- ubp2 (ubiquitin hydrolase Ubp2): involved in, IBA
- ubp6 (ubiquitin hydrolase Ubp6): involved in, IBA

Identifier: GO:1904293
Synonyms: down regulation of endoplasmic reticulum-associated degradation; down regulation of ERAD pathway; down-regulation of endoplasmic reticulum-associated degradation; down-regulation of ERAD pathway; downregulation of endoplasmic reticulum-associated degradation; downregulation of ERAD pathway
Parent terms: is a negative regulation of proteasomal protein catabolic process; is a negative regulation of response to endoplasmic reticulum stress; is a regulation of ERAD pathway
Regulates: negatively regulates ERAD pathway
